abnormal heart
Xenopus laevis, Xenbase phenotype annotations

Abnormality of heart.

Identifier: XPO:0100013
Synonyms: abnormality of heart

Genes whose perturbation gives this phenotype (4):
- celf1.L (CUGBP Elav-like family member 1 L homeolog): morpholino injection PMID:27144987
- celf1.S (CUGBP Elav-like family member 1 S homeolog): morpholino injection PMID:27144987
- rspo2.L (R-spondin 2 L homeolog): morpholino injection PMID:38307837
- rspo2.S (R-spondin 2 S homeolog): morpholino injection PMID:38307837
